Transcription factor: CREB5 (cAMP responsive element binding protein 5)
Species: Homo sapiens
Database: ChEA3 tissue library, lymphatic
Content: genes co-expressed with the factor in samples of this tissue

Co-expressed genes (300):
SEMA3D, TNS1, CD36, CPED1, RTN1, TIMP3, GATA6, ETS2, ANKDD1A, CYYR1, TMTC1, DCAF12L1, PALLD, TNXB, NAMPT, EFHD1, ABCA8, OR2AJ1, KCND3, ITGA8, PDGFRA, DAAM2, CASKIN2, ADCY5, CCDC68,
PLEKHH2, ITGA1, SNED1, MAMDC2, CEBPD, ADAMTS5, MYLK, FBLN5, WSB1, RBPMS, CALD1, CPXM2, FERMT2, RP13-228J13.6, OLFML2A, HYAL2, RERG, ARHGAP28, HEPH, TNNI3K, ANGPTL2, PHLDB2, CXCL12, OR5G1P, DLC1,
IRAG1, RND3, TPO, SLMAP, RP1-229K20.5, IL1R2, KLF9, KLF4, TACC1, ID4, ADAM33, STOX2, NPY5R, PRKAA2, TAS2R40, ANGPT1, ACACB, TGFBR3, SVEP1, DTNA, MESTP1, NFASC, AOC3, SPARCL1, ITGB4,
TMEM47, SLC16A9, CSF3R, PEAK1, NDST1, PRELP, LPCAT2, RP11-676B18.2, ADAMTS2, ZEB2, MAFB, PTPRB, INSR, PPP1R12B, RNFT1P2, NPY1R, SORBS1, ADRA2C, RHOQ, TNS2, CHSY1, FHL1, PITPNM3, FILIP1L, RPS12P24,
TSPAN7, CRISPLD2, NTRK3, CNKSR3, KANK2, DAB2IP, SDK1, ADCY4, RP11-335M9.1, CCDC3, MYOCD, SSC5D, RP11-259P15.4, FIGN, GARNL3, THBD, OLFM4, FHL5, C1QTNF1, LGALSL, KLHL2, RAPGEF5, PCDH17, C2CD2, HLF,
FRMD3, PRKAR2B, CHRDL1, PCDH7, AFAP1L2, RP11-1110J8.1, JDP2, HSPB8, NUP58P1, SELP, PLPP3, NOS3, MTCO2P5, RP11-526I8.2, RP11-93M12.1, ANGPTL1, TRIB1, NEXN, CDH11, ANK2, PDLIM3, LEFTY2, ACSL1, P3H2, SPEG,
RP11-652G5.2, USP53, TSHZ3, PLN, CPQ, OR5BQ1P, ADGRL3, SLIT2, ROCK2, ITGA7, MAN1C1, LHFPL6, CD302, CCNG1P1, LARGE1, CYBRD1, ARHGEF40, RNF180, SEMA4C, C1QTNF7, PDZRN3, MSRB3, SYNE1, RP11-925D8.3, MEFV,
SPRY2, AIF1L, CEP112, ADRA2B, ADRA1B, STAB2, CYP4X1, ACKR1, DPRXP2, FMOD, RBMS1P1, OR5G3, TBCAP2, TMED10P2, NFIA, AC004069.1, GALNT16, RP3-400B16.2, ACKR3, ANKS1A, STAB1, DNAJB5, LMCD1, PDK4, GALNT15,
SFRP1, INMT, KCNS2, CXCL2, MEF2A, CEACAM8, ZFPM2, ROBO3, PDE5A, BCL2L2, CAMKK2, SDCBP, PCOLCE2, ABCA9, CAP2, LMOD1, MXRA8, GPR17, LRRK2, CRYAB, SAMD4A, CLIC2, OSBPL1A, MGAM, PTPN12,
RP11-788M5.3, RCAN2, MYO5BP1, RASL12, KLF11, PICALM, AQP9, RIMKLB, MTND5P32, HIPK3, MYLKP1, SKI, AGTR1, LGI4, HAS3, JPH2, SGCE, SLIT3, NAIP, MFAP4, OR5BP1P, EBF2, IGSF10, PADI2, APOD,
OR5AO1P, CRTAP, RIPPLY2, CD163, SPATA6, OGN, RAPH1, RP11-481H12.1, FSTL1, TCHH, SLC11A1, PER3, EIF4A1P1, PRKAG2, PTGS2, SYNPO2, MYO5BP3, SCUBE3, RAPGEF3, RP11-61D1.2, PARM1, TPM1, NIPAL2, WDFY3, LRIG3,
RP11-338C15.2, TNMD, AJAP1, PDE1A, FCHO2, SHANK3, CACHD1, OMD, OSR2, RASL11B, MTCYBP23, P2RX1, GPM6B, RP11-169D4.3, RP1-229K20.8, DOK5, GIPC2, PDGFRB, ANKRD29, IFNK, ARPIN, ZSCAN4, EPS8, EDNRA, DPYSL3
